Organism: Dictyostelium discoideum
Source: Gene Ontology annotations
Aspect: molecular function
Evidence codes: IBA biological aspect of ancestor; IDA direct assay; IEA electronic annotation; ISS sequence or structural similarity

Genes annotated directly (4):
- adi1 (ARD/ARD' family protein): enables, IEA; ISS
- fadA (delta 5 fatty acid desaturase): enables, IDA PMID:10504413; IEA
- fadB (delta 5 fatty acid desaturase): enables, IDA PMID:10712614; IEA
- redB: enables, IEA; ISS

Genes annotated directly: enables, IEA; IBA (18):
DDB_G0295661, DDB_G0280851, xdh, DDB_G0271532, fdxr, redA, DDB_G0289265, DDB_G0267592, DDB_G0272184, DDB_G0276545, DDB_G0286309, DDB_G0270104, redC, DDB_G0280465, DDB_G0290197, DDB_G0286305, cyb5r1, DDB_G0278567

Genes annotated directly: enables, IEA (166):
DDB_G0283653, mdhB, DDB_G0276305, DDB_G0275755, hydA, DDB_G0269260, pks16, DDB_G0282517, DDB_G0281399, sdhA, gsr, DDB_G0271476, DDB_G0291764, DDB_G0272230, pks18, aifC, DDB_G0286763, DDB_G0287765, pks38, alrF, aif, pks41, DDB_G0289697, pks45, DDB_G0289385,
pks5, pks22, DDB_G0283373, pks6, alrC, DDB_G0269256, DDB_G0280551, DDB_G0285535, pks8, lpd, DDB_G0267624, pks24, pks27, DDB_G0286755, DDB_G0293114, pks35, DDB_G0271680, cox1/2, adhfe1, DDB_G0280997, DDB_G0290537, pks44, DDB_G0271780, pks17, DDB_G0270184,
DDB_G0267824, DDB_G0287561, DDB_G0283293, DDB_G0273437, DDB_G0288729, maoB-1, DDB_G0292638, DDB_G0270028, ndufv2, prdx5, DDB_G0272440, comG, sqrdl, DDB_G0277969, noxC, DDB_G0283303, DDB_G0283305, DDB_G0278893, pks2, pks33, noxB, DDB_G0276037, DDB_G0271472, maoD, fhbA,
DDB_G0285273, guaB, DDB_G0271752, DDB_G0279473, stlB, pks29, rnrB-2, glud1, noxA, pyd1, maoB-2, prdx4, pks28, pks25, pks36, DDB_G0269576, pks3, DDB_G0271740, DDB_G0293662, pks26, pks10, pks40, mecr, DDB_G0279973, hemG,
fhbB, pks31, DDB_G0271884, DDB_G0272628, pks39, lipA, DDB_G0290535, DDB_G0279951, mdhC, DDB_G0294553, DDB_G0279843, hao, trrA, pks32, nad11, rnrB-1, maoC-1, alrA, DDB_G0288521, DDB_G0269892, mdhA, adh5, DDB_G0272280, pks42, stlA,
DDB_G0286923, DDB_G0279613, DDB_G0273503, pks34, pks21, pks13, DDB_G0276821, mmsdh, glud2, pks14, pks15, alrE, DDB_G0273921, maoA, pks23, DDB_G0279949, aifD, maoC-2, DDB_G0291301, DDB_G0283651, pks7, DDB_G0268322, pks19, DDB_G0274085, DDB_G0283649,
DDB_G0268192, pks9, DDB_G0275585, alrD, DDB_G0291366, sdhB, alrB, hibA, DDB_G0283943, cytB, DDB_G0269392, aifB, pks30, DDB_G0269270, DDB_G0273155, pyroxd1

Genes annotated directly: enables, IBA (36):
- DDB_G0270284 (DOMON domain-containing protein)
- DDB_G0283977 (hypothetical protein)
- ucr (Rieske iron-sulfur protein)
- dohh-2 (PBS lyase HEAT-like repeat-containing protein)
- DDB_G0271720 (short-chain dehydrogenase/reductase family protein)
- DDB_G0275049 (short-chain dehydrogenase/reductase family protein)
- DDB_G0293034 (hypothetical protein)
- DDB_G0270766 (short-chain dehydrogenase/reductase family protein)
- DDB_G0286575 (hypothetical protein)
- DDB_G0274201 (short-chain dehydrogenase/reductase family protein)
- DDB_G0270018 (hypothetical protein)
- DDB_G0271820 (short-chain dehydrogenase/reductase family protein)
- CYP524A1 (cytochrome P450 family protein)
- DDB_G0292042
- DDB_G0279437 (DOMON domain-containing protein)
- DDB_G0284485 (short-chain dehydrogenase/reductase family protein)
- DDB_G0282765 (short-chain dehydrogenase/reductase family protein)
- DDB_G0284919 (hypothetical protein)
- DDB_G0288917 (hypothetical protein)
- chdh (choline dehydrogenase)
- DDB_G0293582 (2-oxoglutarate and Fe-dependent oxygenase family protein)
- DDB_G0287151 (hypothetical protein)
- DDB_G0279783 (hypothetical protein)
- DDB_G0275989 (beta-ketoacyl synthase family protein)
- DDB_G0283271 (DOMON related domain-containing protein)
- DDB_G0287187 (hypothetical protein)
- DDB_G0269724 (hypothetical protein)
- DDB_G0270016 (hypothetical protein)
- DDB_G0275961 (hypothetical protein)
- ldhA (D-lactate dehydrogenase)
- DDB_G0275963 (hypothetical protein)
- DDB_G0275991 (hypothetical protein)
- dohh-1 (PBS lyase HEAT-like repeat-containing protein)
- coq6 (hypothetical protein)
- CYP51 (cytochrome P450 family protein)
- sep15 (15 kDa selenoprotein)

Further genes annotated to more specific terms (264):
aass, acad8, acadsb, acoA, alkB, aoxA, argC, bkdA, bkdB, catA, catB, coq7, cox3, coxA, cxdA, cxgE, cxgS, cyc1, CYP508A1-1, CYP508A1-2, CYP508A2-1, CYP508A2-2, CYP508A3-1, CYP508A3-2, CYP508A4,
CYP508B1, CYP508C1, CYP508D1, CYP513A1, CYP513A3, CYP513B1, CYP513C1, CYP513D1, CYP513E1, CYP513F1, CYP514A1, CYP514A2, CYP514A4, CYP515A1, CYP515B1, CYP516A1, CYP516B1, CYP517A1, CYP517A2, CYP517A4, CYP518A1, CYP518B1, CYP519A1, CYP519B1, CYP519C1,
CYP519D1, CYP519E1, CYP520A1, CYP520B1, CYP521A1, CYP522A1, CYP525A1, CYP554A1, CYP555A1, CYP556A1, Ddaco, DDB_G0267448, DDB_G0267610, DDB_G0267656, DDB_G0268884, DDB_G0269220, DDB_G0269356, DDB_G0269410, DDB_G0269418, DDB_G0269788, DDB_G0269908, DDB_G0270352, DDB_G0270778, DDB_G0270806, DDB_G0270946,
DDB_G0270990, DDB_G0271084, DDB_G0271340, DDB_G0271660, DDB_G0271700, DDB_G0272128, DDB_G0272154, DDB_G0272418, DDB_G0273031, DDB_G0273083, DDB_G0273105, DDB_G0273789, DDB_G0273837, DDB_G0274043, DDB_G0274205, DDB_G0274231, DDB_G0274585, DDB_G0274887, DDB_G0275025, DDB_G0275385, DDB_G0275577, DDB_G0275593, DDB_G0275647, DDB_G0275669, DDB_G0276057,
DDB_G0276065, DDB_G0276245, DDB_G0276579, DDB_G0277081, DDB_G0277137, DDB_G0277203, DDB_G0277349, DDB_G0277477, DDB_G0278107, DDB_G0278797, DDB_G0279137, DDB_G0279427, DDB_G0279611, DDB_G0279683, DDB_G0280291, DDB_G0280411, DDB_G0281443, DDB_G0281487, DDB_G0281783, DDB_G0282137, DDB_G0282495, DDB_G0283121, DDB_G0283291, DDB_G0283951, DDB_G0284351,
DDB_G0284409, DDB_G0284423, DDB_G0284941, DDB_G0285501, DDB_G0286203, DDB_G0286259, DDB_G0286383, DDB_G0286401, DDB_G0286637, DDB_G0286669, DDB_G0286833, DDB_G0287085, DDB_G0287201, DDB_G0287277, DDB_G0287411, DDB_G0287555, DDB_G0287671, DDB_G0287677, DDB_G0288595, DDB_G0288671, DDB_G0288735, DDB_G0288801, DDB_G0288849, DDB_G0288859, DDB_G0289057,
DDB_G0289061, DDB_G0289081, DDB_G0289259, DDB_G0289605, DDB_G0289779, DDB_G0289925, DDB_G0289927, DDB_G0289929, DDB_G0289931, DDB_G0289993, DDB_G0290291, DDB_G0290889, DDB_G0291019, DDB_G0291145, DDB_G0291261, DDB_G0292602, DDB_G0292888, DDB_G0293542, DDB_G0294567, DDB_G0349042, ddo-1, ddo-2, desA, dio3, dus1l,
dus2l, dus3l, dus4l, erg24, etfdh, fxn, g6pd-1, g6pd-2, gafA, gcdh, gcvP, gloB2, gnd, gpdA, gpsn2, grxA, haao, hemF, hgd, hmgA, hmgB, hpd, hpdl-1, hpdl-2, idhA,
idhB, idhC, idhM, ivdA, jcdA, jcdB, jcdC, jcdD, jcdE, jcdF, jcdG, kmo, ksrA-1, ksrA-2, malA, mfeA, mfeB, miox, nad1, nad2, nad3, nad4, nad4L, nad5, nad6,
nad7, nad9, ndrJ, ndufa9, ndufs4, ndufs7, ndufs8, ndufv1, odhA, ogdh, pah, pdhA, pdhB, phyA, pksB, poxA, pyr4, qdpr, rbbB, rnrA, sdh, sdhC, serA, sod2, sodA,
sodB, sodC, sodD, sodE, sodF, sqle, sr, tdo, thfA, tkrA, trxC, trxD, trxE, uox

GO term: oxidoreductase activity
Catalysis of an oxidation-reduction (redox) reaction, a reversible chemical reaction in which the oxidation state of an atom or atoms within a molecule is altered. One substrate acts as a hydrogen or electron donor and becomes oxidized, while the other acts as hydrogen or electron acceptor and becomes reduced.
Identifier: GO:0016491
Synonyms: redox activity
Parent terms: is a catalytic activity
Child terms with annotated genes: monooxygenase activity (68); steroid dehydrogenase activity (1); oxidoreductase activity, acting on CH-OH group of donors (66); oxidoreductase activity, acting on the CH-CH group of donors (36); oxidoreductase activity, acting on the CH-NH2 group of donors (17); oxidoreductase activity, acting on the CH-NH group of donors (18); oxidoreductase activity, acting on NAD(P)H (44); oxidoreductase activity, acting on other nitrogenous compounds as donors (1); oxidoreductase activity, acting on a sulfur group of donors (30); oxidoreductase activity, acting on a heme group of donors (6); oxidoreductase activity, acting on diphenols and related substances as donors (4); oxidoreductase activity, acting on peroxide as acceptor (25); oxidoreductase activity, acting on single donors with incorporation of molecular oxygen (16); oxidoreductase activity, acting on paired donors, with incorporation or reduction of molecular oxygen (101); oxidoreductase activity, acting on superoxide radicals as acceptor (8); oxidoreductase activity, acting on metal ions (5); oxidoreductase activity, acting on CH or CH2 groups (6); oxidoreductase activity, acting on iron-sulfur proteins as donors (2); oxidoreductase activity, acting on the aldehyde or oxo group of donors (27); oxidoreductase activity, acting on X-H and Y-H to form an X-Y bond (1); dioxygenase activity (40)
